# negative regulation of receptor signaling pathway via STAT

Organism: Macaca mulatta
Source: Gene Ontology annotations
Aspect: biological process
Evidence codes: IEA electronic annotation

Any process that stops, prevents or reduces the frequency, rate or extent of receptor signaling via STAT.

Genes annotated directly (3):
- CLEC12B (C-type lectin domain family 12 member B): involved in, IEA
- PTPRT (protein tyrosine phosphatase receptor type T): involved in, IEA
- SH2B3 (SH2B adaptor protein 3): involved in, IEA

Further genes annotated to more specific terms (16):
- NF2 (NF2, moesin-ezrin-radixin like (MERLIN) tumor suppressor)
- SOCS2 (suppressor of cytokine signaling 2)
- HGS (hepatocyte growth factor-regulated tyrosine kinase substrate)
- SOCS1 (suppressor of cytokine signaling 1)
- PIAS4 (protein inhibitor of activated STAT 4)
- VHL (von Hippel-Lindau tumor suppressor)
- BCL3 (BCL3 transcription coactivator)
- LEPROT (leptin receptor overlapping transcript)
- PTPRC (protein tyrosine phosphatase receptor type C)
- PIAS1 (protein inhibitor of activated STAT 1)
- ADIPOR1 (adiponectin receptor 1)
- PTPN2 (protein tyrosine phosphatase non-receptor type 2)
- GBP7 (guanylate binding protein 7)
- PIAS2 (protein inhibitor of activated STAT 2)
- CISH (cytokine inducible SH2 containing protein)
- SOCS3 (suppressor of cytokine signaling 3)

Identifier: GO:1904893
Synonyms: down regulation of kinase activated-STAT cascade; down regulation of kinase-STAT cascade; down regulation of STAT cascade; down regulation of STAT signalling pathway; down-regulation of kinase activated-STAT cascade; down-regulation of kinase-STAT cascade
Parent terms: is a negative regulation of signal transduction; is a regulation of receptor signaling pathway via STAT
Regulates: negatively regulates cell surface receptor signaling pathway via STAT
Child terms with annotated genes: negative regulation of receptor signaling pathway via JAK-STAT (17)
